Organism: Homo sapiens
Source: miEAA, GO Annotations indirect mature

microRNAs (33):
hsa-let-7f-2-3p, hsa-miR-1185-1-3p, hsa-miR-1185-2-3p, hsa-miR-1277-5p, hsa-miR-129-5p, hsa-miR-1297, hsa-miR-190a-3p, hsa-miR-26a-1-3p, hsa-miR-26a-5p, hsa-miR-26b-5p, hsa-miR-3163, hsa-miR-330-3p, hsa-miR-33b-5p, hsa-miR-3650, hsa-miR-4465, hsa-miR-4482-3p, hsa-miR-4789-3p, hsa-miR-5011-5p, hsa-miR-548a-3p, hsa-miR-548aa, hsa-miR-548ap-3p, hsa-miR-548ar-3p, hsa-miR-548az-3p, hsa-miR-548e-3p, hsa-miR-548f-3p,
hsa-miR-548t-3p, hsa-miR-5582-3p, hsa-miR-5697, hsa-miR-627-3p, hsa-miR-7151-5p, hsa-miR-7159-3p, hsa-miR-8064, hsa-miR-8485

microRNA set: protein serine kinase activity (using GTP as donor) (GO:0106264)
